microRNA set: regulation of synaptic vesicle docking (GO:0099148)
Species: Mus musculus
Database: miEAA, GO Annotations indirect mature

microRNAs (9):
- mmu-miR-136-5p
- mmu-miR-146a-5p
- mmu-miR-146b-5p
- mmu-miR-148a-3p
- mmu-miR-148b-3p
- mmu-miR-152-3p
- mmu-miR-340-5p
- mmu-miR-541-5p
- mmu-miR-758-3p
